Curated Gene Ontology annotations of one organism
Evidence codes: IDA direct assay; IEP expression pattern

seed maturation (biological process, GO:0010431)
- A0A1L6K371 (11S globulin): involved in, IEP PMID:27936684

IgE binding (molecular function, GO:0019863)
- A0A1L6K371: enables, IDA PMID:27936684

nutrient reservoir activity (molecular function, GO:0045735)
- A0A1L6K371: enables, IDA PMID:27936684

extraorganismal space (cellular component, GO:0043245)
- A0A1L6K371: located in, IDA PMID:27936684

Organism: Juglans nigra
